Gene set: SK-MEL-28 (part 2 of 2)
Species: Homo sapiens
Database: Harmonizome dataset Klijn et al., Nat. Biotechnol., 2015 Cell Line Gene CNV Profiles
Set type: cell line
Association: gene-cell line associations by copy number variation of gene across cell lines
Measurement: copy number variation by microarray

Low copy number, continued:
TAF1D, SNORD6, SNORD5, SCARNA9, MTCH2, SNORA32, SNORA25, SLC29A2, LOC100131626, UGT2B28, IGHMBP2, AIP, CD3G, UBE4A, ATP5MG, GSTP1, CD3D, CD3E, TTC36, TMEM25, PC, RHOD, SYT12, MPZL2, C11orf86,
DDX6, DPP3, CEP295, DNAJC24, IMMP1L, LUZP2, BBS1, MRPL11, NPAS4, PELI3, MRGPRD, TBX10, NUDT8, LOC100505504, B3GAT3, ROM1, MTA2, EML3, DOC2GP, NDUFV1, ZNF107, MIR34C, MIR34B, MIR3163, CTSW,
CCDC85B, FOSL1, FIBP, RBM14, TMEM65, EFEMP2, MRPL21, CFL1, PTS, ACY3, MUS81, MAGOHB, SESN3, TUT1, AHNAK, EEF1G, KIF18A, ACTN3, ZDHHC24, P2RY6, RCE1, LRFN4, RBM14-RBM4, MRGPRF, KLRA1P,
ALDH3B2, KLRC1, CTSF, SLC35F2, BIRC2, RBM4, B3GNT6, INHBE, CCS, KLRC3, KLRC2, KLRC4, MIR4490, SPTBN2, RBM4B, ARHGAP20, WTAPP1, P2RY2, CCDC87, MMP1, MMP10, SNX32, EPHA5, MMP3, CHRDL2,
PPFIA1, MIR548K, OVOL1, FDX1, FADD, MIR139, MIR1261, GANAB, AP5B1, LOC100287837, ARHGEF17, METTL15, MMP12, LOC100129361, TAS2R30, PDE2A, DCTN2, KIF5A, ARHGAP9, B4GALNT1, BTG4, C11orf87, RNASEH2C, KAT5, GLI1,
MIR4696, BCO2, TAS2R68P, CFAP300, MBD6, PIH1D2, DLAT, NKAPD1, SDHD, ANGPTL5, CEP126, TAS2R50, ALG9, RDX, DIXDC1, APOF, TEX12, IL18, HSPB2, C11orf52, CTTN, MIR610, CFAP68, CRYAB, FDXACB1,
HSPB2-C11orf52, MAP3K11, PMS2P5, STAG3L2, EXPH5, NRXN2, POGLUT3, LINC02584, KCNK7, TAS2R31, PGR, TAS2R19, ZC3H12C, PPP2R1B, TAS2R20, TTTY2, TTTY1, TTTY8, TTTY7B, TTTY21, TAS2R45, ANO1, PIP4K2C, ARHGAP42, MMP13,
ARHGEF25, DTX3, RAB39A, MARS1, ARNT, DDIT3, MIR616, CTSK, SLC26A10P, AASDHPPT, TIMM8B, TAS2R14, KBTBD3, CALCOCO1, PCNX3, CCDC81, DCUN1D5, MSANTD4, LTBP3, CPEB2, ZNRD2, ZNRD2-DT, FAM89B, EHBP1L1, LOC643923,
KLRC4-KLRK1, USP35, CUL5, RELA, TTTY22, LOC643733, CASP12, MIR3664, INHBC, CASP4, SHANK2-AS3, SLC22A12, MIR3140, GOLPH3L, SCYL1, SERPINH1, MAP6, LRP6, CTSS, ADK, MIR3920, C11orf65, C11ORF48, INTS5, CSKMT,
UQCC3, SNORA57, ARAP1-AS2, CASP5, HORMAD1, TIMELESS, SIPA1, MIR4489, MIR4690, SIK2, DYNC2H1, PAFAH1B2, DDX10, EPHA5-AS1, ARAP1, TMEM223, TMEM179B, RASGRP2, ARCN1, KRTAP5-7, GRIA4, MIR100, MIRLET7A2, UBXN1, CCAT1,
PDGFD, KCTD21, DDI1, GDPD5, TTC9C, ZBTB3, POLR2G, TAF6L, HNRNPUL2-BSCL2, HNRNPUL2, BSCL2, GNG3, LRRN4CL, CASP1, CARD16, HELZ2, FOLR1, ANAPC15, FOLR3, UCP3, UCP2, BLID, CWF19L2, LRTOMT, CARD17P,
CARD18, ALKBH8, NXF1, SSRP1, CNOT12, MIR100HG, TAS2R46, P2RX3, TAS2R43, KCTD21-AS1, ATM, LAMTOR1, FAM86C2P, MIR125B1, MIR3165, MIR4693, FKBP2, STX5, RNU2-1, WDR74, RNU2-2, GUCY2EP, RELT, USP28, ARHGEF12,
ZW10, MACROD1, GUCY1A2, ANKRD12, DNAJB13, TCN1, LOC100507165, MIR3124, HOXC12, PRG3, ZNF672, ZNF692, SH3BP5L, FLRT1, FBXW7, OMP, NUMA1, TAS2R42, CHRM1, BAD, PPP1R14B, PLCB3, ACVRL1, STARD10, SLC22A6,
TRPT1, FERMT3, NUDT22, VEGFB, DNAJC4, STIP1, MYO7A, KRTAP5-11, SYT7, KRTAP5-8, VWA5A, LINC00482, TRPC6, ARRB1, OR4D5, OR6T1, MS4A8, JHY, RNU6-46P, KLHL35, ACAT1, C11orf71, GPR137, HOXC13-AS, CLDN25,
ANKRD33, APLNR, HOXC13, CAPN5, MARK2, FBXO32, ASH1L-AS1, FAAP100, SHANK2-AS1, RBM7, CD6, NXPE1, NXPE4, LINC01005, REXO2, OR6M1, NTAQ1, CNTN5, PRG2, RCOR2, LRRC10B, PHOX2A, INPPL1, MIR4488, OR10S1,
IL18BP, KLRK1, CCDC86, MS4A10, TRMT112, KCNK4, CATSPERZ, PRDX5, ESRRA, PTGDR2, CEP76, NXPE2, MS4A15, PYGM, KRTAP5-10, KRTAP5-9, OR8D4, RPLP0P2, FOLR2, ACTG1, BIRC3, OR8G2P, CADM1, POLA2, CD5,
NAA40, RNU6-45P, COX8A, OR8B2, OR8B3, CCDC146, FSCN2, NKD2, POU5F1P4, FIGNL2, OXLD1, CCDC137, SCGB1A1, FRMD8, SLC22A8, SACK1A, PRH1-PRR4, SACK1A-AS1, SLC3A2, OR10G7, TMEM225, CNTF, SPINDOC, OR10G4, OR10G9,
OR10G8, MIR326, HGS, PCAT1, ARL16, OTUB1, NOVA1, KRT75, ARHGDIA, ALYREF, ANAPC11, LOC100506844, ATP23, MIR4740, PPP1R27, GCGR, P4HB, MCRIP1, MIR4663, NPB, RAB3IL1, SNHG1, SNORD30, SNORD31, SNORD22,
SNORD25, SNORD27, SNORD26, SNORD29, SNORD28, NPAT, LOC100507520, SLC22A11, LOC100130370, OR8G5, OR8G1, SLC25A10, LRRC32, ZP1, CDC42EP2, DPF2, PCYT2, SIRT7, FADS3, TMEM258, FEN1, FADS1, FADS2, MIR611, MIR1908,
MYRF, LOC100129473, PGA3, PGA4, NPLOC4, VPS37C, ZBTB44, RNFT1, MAFG, PRPF19, PGA5, MRPL12, SLC25A45, OR8D2, C8orf76, TSPAN10, TMEM105, MYADML2, NOTUM, PYCR1, MAFG-AS1, SLC12A7, SHANK2, PDE6G, MS4A18,
MIP, LOC100506766, MIR4635, OR8D1, MALAT1, ATP5MC2, CHCT1, LOC100506882, SPRYD4, RPS3, SNORD15A, TIGD3, MYRF-AS1, WNT11, POLG2, SNORD15B, MIXL1, SLC22A20P, ELMOD1, SF1, GLS2, MIR633, SLCO2B1, RPS6KB1, APPBP2,
TMEM132A, SLC15A3, BAHCC1, FAM86C1P, KRT5, ZHX1-C8orf76, DDX5, MIR5047, MIR3064, LRRC45, STRA13, NNT, LOC100506688, ASPSCR1, MIR3186, PPM1D, PAIP1, SLC6A18, SMARCD1, NNT-AS1, GSAP, BRD9, CCDC15, ASIC1, CAPN1,
SLC6A19, ASRGL1, MIR4283-2, OXCT1, CEP95, NEAT1, TERT, RAC3, LOC402269, TMEM109, DAGLA, RNF121, CDCA5, VWCE, GPD1, AHRR, GHR, MIR4692, CCDC88B, MOGAT2, AQP6, AQP5, AQP2, ATAD2, KRT6B,
TRIP13, PLAAT3, VPS51, SP1, DCXR, C5orf34, ZFPL1, CATSPERH, RACGAP1, MAP3K12, AMHR2, PCBP2, PRR13, PTPRJ, RFNG, GPS1, DUS1L, ZDHHC11, LOC100652999, SLC43A3, TSKU, HELZ, CCDC152, KRT6C, GALNT6,
TPPP, ACBD3, DEFB108B, KRT6A, TARBP2, NPFF, MIR612, SAXO4, MIR548D1, MIR548AA1, ZHX1, ZNHIT2, FAU, ZNF705EP, TM7SF2, NAALADL1, PRDM10-DT, PDCD6, MRPL49, SYVN1, TUBD1, DDX59, LOC100505991, PLAAT5, LOC728975,
SPDYC, NDUFS6, PLCXD3, EXOC3-AS1, LOC100129216, RPL37, LOC100506548, SNORD72, MRPL36, CARD6, PAX6, SDHA, FASN, CCDC127, RIMOC1, LRRC55, FBXO4, CEP72, SELENOP, CCDC57, SLC9A3-OT1, LOC100288152, EXOC3, SLC9A3, MIR4456,
YAP1, LOC283214, GPHA2, PPP2R5B, MAML2, LRRC14B, WASHC5, ATF7, LOC100133315, NFAT5, XRRA1, CAMSAP2, MIR199A2, PRKAA1, RTN4RL2, MAJIN, MIR214, MIR3120, DNM3OS, ATG2A, ATG16L2, ABCA8, ARL2, BATF2, SNX15,
ARL2-SNX15, SAC3D1, EHD1, MEN1, MAP4K2, LOC100653200, LINC01511, CELA1, PLEKHG4B, CDC42BPG, TBC1D31, MIR192, MIR194-2, TTC33, PTGER4, CLPTM1L, MIR4457, LOC100289098, IRX4, CLPB, DGAT2, MTMR12, MRPL45P2, ABCA9, LGALS12,
KCTD7, NNMT, MIR4277, SCGB1D4, ALG8, SIK3, COX14, LOC493754, CCDC181, ERV3-1, PLAAT2, BCDIN3D-AS1, BCDIN3D, PAN3-AS1, DDB1, ASH1L, CCT6A3P, SMPD5, SPATC1, GRINA, CCT6A2P, LINC00174, BLZF1, OPLAH, NCKAP5L,
SNORA22, INTS4P2, RBMS2, TMEM123, RNU6-64P, SLC6A3, NPEPPS, INCENP, LOC728613, MADD, PLAAT4, MYBPC3, SLC4A8, SLC43A1, SDHAP3, LOC441242, SPI1, SBDS, BAZ2A, DKFZP434F142, RNU6-82P, MIR661, PLEC, GTF2IRD2P1, PARP10,
ZDHHC11B, BEST1, SYTL2, FTH1, RPS6KA4, CREB3L1, MIR1237, LOC100506858, NSUN5, STAG3L3, LOC100093631, TRIM74, NCF1B, NSUN5P2, TIMM10, SRRM3, SMTNL1, LOC399900, KIFAP3, ZFR, HSPB1, NDUFC2, POM121, BIN2, AKAP11,
CDK8, OR10Q1, ATP5F1B, TRIM50, FKBP6, TYW1, LOC100507521, MIR4524B, MIR4524A, LOC644794, TMEM248, THRSP, RABGEF1, MIR579, GTF2IRD1P1, ABCA6, NDUFC2-KCTD14, FMNL3, SLC39A13, LGR4, KATNAL1, SCGB1D2, HOATZ, TMEM120A, BROX,
FAM177B, PSMC3, PLEKHB1, NSMCE2, PAN3, SENP1, AIDA, MDH2, SPDYE7P, SCGB1D1, LPCAT1, DROSHA, NACA2, GOLPH3, SNORD59B, SNORD59A, SCARNA20, PRH2, FAM186B, PRPF40B, SCN8A, KLHL20, MIR4487, C5orf22, SCGB2A2,
HCN1, MLXIPL, NR1H3, DAZAP2, ACP2, MDK, SMAGP, LRRC37A2, ARL17A, POR, TMBIM6, CDH6, DGKZ, SSC4D, DDB2, YWHAG, LINC00547, PRPH, MED13, SDHAF2, MCRS1, LOC641746, FGF10, OR2AT4, NSFP1,
ARL17B, LRRC37A, TROAP, MIR4688, SKP2, PTGES3, STYXL1, C1QL4, NACA, PRIM1, SCGB2A1, OR4X2, LOC100294341, DSCC1, TMEM138, TMEM216, CYB561A3, TKFC, LOC100288268, MIR4650-1, OR4B1, CHRM4, TESPA1, MBTD1, SBDSP1,
HSD17B6, OR6C4, RNF6, POU6F1, DARS2, CPSF7, OR4X1, POSTN, FDPSP2, BCL7B, TBL2, BAZ1B, FZD9, IRX2, IRX2-DT, ZP3, RAPSN, PACSIN3, TAF2, ARFGAP2, LMBRD2, NUP155, MIR580, WDR70, MIR3122,
DTX2, KIF2B, KCTD14, KIF14, PMS2P4, CENPL, LOC100506674, SNORD47, SNORD81, SNORD80, SNORD79, GAS5-AS1, UBE2L6, STAG3L4, GAS5, MRPS30, ABCA5, EFCAB13, KCNH3, OR10AD1, OR2AP1, ZBTB37, SNORD44, SNORD77, SNORD74,
SNORD75, SNORD78, SNORD76, LOC100294336, ZNF727, SKAP2, DNAJC22, ZNF679, KANSL1-AS1, CPLANE1, PDPR, LOC646719, TYW1B, RANBP3L, CLEC18C, ABCA10, LOC729506, LOC100506558, RPL21P28, NADK2, INTS4P1, TOR1AIP1, CCDC184, VPS37D, PFKM,
DNAJC30, TUBA1C, NTNG2, AUTS2, BUD23, RC3H1, THAP12, RICTOR, SERPINC1, DTL, SPCS2, CERS5, ENAH, MATN2, ZNF735, COL14A1, CES1P2, LOC100506447, LOC100287834, MRPL13, MIR4651, CBL, SNORA14A, KIF20B, MIR4636,
ASB8, MIR4458, LOC100506127, GDPD4, MIR4458HG, NEUROD4, CLTC-IT1, PRR11, UFM1, TOR1AIP2, USP32, OR4D9, HAS2-AS1, LOC442132, OR4D6, SMG8, OR5A1, HAS2, MTBP, BEST3, NEU3, MIR21, BARHL1, POP1, NIPBL,
YPEL4, MIR130A, RASSF3, MIR3150B, LOC286149, MIR3150A, KCNS2, MIR4650-2, NDUFAF6, CDC27, MIR181B1, MIR181A1, DISP1, SERPING1, MIR548Z, MIR548C, LOC100507195, UVRAG-DT, MPEG1, ABCF2, DTX4, OR4D11, OR5A2, OR5AN1, OR4D10,
UPK3B, LIN9, DLEU1, DNAH14, LINC02089, TBC1D30, MUCL1, FREY1, CSRNP2, LETMD1, RPL30, B3GALT1, ERICH5, LINC02389, SNORA72, LOC100506538, RIDA, SLC6A2, UBL3, SPRYD7, TANC1, CLP1, NIPAL2, LAPTM4B, LOC100506532,
GEM, SPTB, TUBA1A, LOC100653057, SQLE, CALN1, GNS, PLEKHF2, MIR3161, SWT1, CPM, LOC100506217, MIR3613, SKA2, TRMT1L, GALNT17, LOC100133091, MIR454, MIR301A, TRIM37, OSBP, PLEKHG3, CLDN3, BICDL3P, ABHD11,
INTS2, CLDN4, GUSBP1, TMPRSS12, LOC100507065, MIR3914-1, MIR3914-2, LOC100507468, BRIP1, OR10V1, OR10V2P, PEX16, MIR3162, LOC100507175, GDPD1, HIP1, GTF2IRD1, PMS2P3, POM121C, SPDYE5, SMG1P7, RHBDD2, SLC11A2, POMZP3, CLIP2,
LINC01088, STX1A, MIR4677, TMX2-CTNND1, TMX2, SELENOH, BTBD18, CTNND1, MIR4471, LRP4-AS1, CLTC, TRIM13, DHX38, DDX31, ZDHHC5, MIR4284, HIGD1C, STX3, KCNRG, DYRK2, TMEM270, CDKAL1, SNX31, OR4S1, METTL27,
STK39, MRPL16, TXNL4B, MED19, MIR15A, MIR16-1, ELN, TFCP2, CDH12, CELF1, OR4C16, CBLIF, PMCHL1, ATF1, ADGRG3, RFC2, LAT2, MIR590, LIMK1, IL22, PRDM9, GPATCH2, EIF4H, TRIM73, LOC541473,
NSUN5P1, LOC100128908, PMS2P2, STAG3L1, PPM1E, TPR, SAXO6, ANKRD46, TP53INP1, LINC00536, LOC340107, LINC01194, OR4C15, CASTOR2, GTF2IP1, NCF1C, GTF2IRD2B, EXOC6, LOC100507144, TMT1A, MIR5680, ADGRG1, LOC729313, ANP32D, LYLDT1,
LRP4, CES1P1, SCN3A, TTTY23, NIBAN2, PDC, NCS1, FZD6, PATL1, CDH9, LOC100653086, ARHGAP32, LARGE2, LOC283194, DIP2B, CMIP, KIAA1549L, ELF5, NDUFS3, FAM180B, C1QTNF4, LTBP2, KBTBD4, CALB2, IL26,
LSP1P3, GPR52, MIR140, RCC1L, C14orf119, H1-7, ZNF641, DAPL1, COTL1, UBAC1, LOC100505923, CEBPE, CEP350, OCLM, MIGA2, HPR, SH3GLB2, CCNT1, OR8S1, MAP3K9, PLEKHA5, CCL24, GLYATL1, PMFBP1, ODR4,
MS4A7, SPEF2, LOC100335030, WDFY3, FAM111B, NKD1, HP, OSMR, CELP, OR4C3, FAM186A, SPATS2, TSC1, SLC38A11, ANGPT1, PTRH2, BTBD9-AS1, CAMSAP1, FAM111A, NUP188, OSR2, VMP1, LIMA1, MIR548AW, PTPMT1,
RPSAP52, MIR4494, MTDH, GTF3C5, CCL26, LALBA, KANSL2, WFDC1, MSRB3, MIR1291, CEL, SNORA2C, OR9I1, OR6Q1, LOC100506869, SNORA2B, MIR1293, CHPF2, MIR671, SMARCD3, IRAK3, CES1, PCED1B, TTC9, CDH10,
LOC100287413, QRFP, MIR4698, ARID4B, PCED1B-AS1, XPR1, CDH18, OBP2B, MIR4753, SNORA2A, MIR3657, SPAG1, ATP2C2, RSBN1L, FAM163B, ABL1, SMPD3, SERPINA12, LOC100506633, POLR2K, ABRA, TANC2, CTHRC1, SPACA9, FBXO43,
ASB2, LOC100506124, LARP4, MIR4506, CCDC88C, LOC100130746, LRIG3, TMEM63C, GLO1, GBGT1, SLC24A4, GRB14, FAM181A-AS1, SCN2A, SAMD4A, FAM181A, CSRNP3, SLC25A32, ASS1, RALGDS, WIF1, COBLL1, OR6C68, RNF19A, LPAR6,
OR4C45, RSPO2, LOC401557, OR9K2, WDR5, ZFHX3, MT1F, MT1B, BTNL2, LOC100507330, OR5AK2, PAEP, ZDHHC22, PABPC1, ADAMTSL2, LOC100506499, OR5AK4P, LINC00550, OBP2A, LINC01502, EHF, SLC38A1, TMEM116, SNORD16, SNAPC5,
RPL4, SNORD18A, SNORD18C, SNORD18B, MIR4512, GFI1B, ERP29, IFNG, EXOSC6, DRC7, GALNT3, STK3, MYRFL, MT1M, RGS22, PTPRB, MT1A, MT1DP, MT1JP, ESRP1, MAP2K1, DPP4, LMO2, MIR5007, DPY19L4,
XIRP2, OR4A47, KLHL36, GNAO1, ABO, LOC100288748, AK8, VIRMA, HMGA2, LOC100129940, CCDC197, SLC38A2, FLJ46836, ATXN2, DCAF13, EIF3E, HELB, CDC42BPA, ME3, ZNF79, NECAB2, DSCAML1, RNU6ATAC, KIF5C, MIR1273A,
LRSAM1, LOC440704, CPSF6, JDP2, MT1H, MT1G, MIR3935, CAMK2G, RPAP3, ZWILCH, TMBIM4, LLPH, SPATA17, C11orf91, MMP2, BRD3, RPL7A, SURF1, SURF2, SNORD36A, SNORD36C, SNORD36B, SNORD24, TTC21B, FCN1,
RNU6-81P, RPL12, SNORA65, SURF4, MED22, LRRC8A, HCG23, IRF2BPL, PHYHD1, DOLK, CCNE2, MIR5708, LINC01599, EMC2, SOHLH1, PURPL, AMIGO2, MIR4709, NPC2, ISCA2, ZFP36L1, INTS8, SACK1B, TMEM67, IFT43,
RBM12B-AS1, RBM12B, COX6C, RBMS1, CPNE2, LCN1, LINC02899, MIR1279, LRRC74A, LINC01588, TRPS1, YEATS4, DHODH, CNGB1, LCN9, KCNV1, GLYATL2, SLC2A8, LRRC10, IRF8, LOC100130548, LEMD3, TTC21B-AS1, LOC100506411, DLEU2,
SURF6, ANO6, MIR4785, FNDC11, BRD3OS, OR7E156P, LOC647264, TSBP1, JMJD1C, SLC16A7, GRIP1, SLC7A6, MT1IP, IVNS1ABP, PER3P1, KCNMB4, GLYAT, MT1E, PDXDC2P-NPIPB14P, OXR1, NACC2, SYNDIG1L, RNY5, TAFA2, PKP4,
VSX2, ITGB6, CACNB4, LYZ, TMEM267, NUDCD1, LOC100288798, ACTN1, ZSWIM8-AS1, NDST2, MIR1260A, NGB, KIF21A, MIR3689D2, MIR3689D1, MIR3689C, MIR3689B, MIR3689A, MIR3689F, MIR3689E, ABCC12, DECR1, SLC38A4, SCARNA14, MT2A,
ZSWIM8, TIPIN, TLCD5, NAT10, PLEKHA8P1, UPP2, FSBP, GTF3C4, NLRC5, AKT3, RAB3IP, RAD54B, OSGIN2, PLA2R1, STXBP4, CCDC148-AS1, NDRG4, SNORA70F, VWF, CALB1, TMEM229B, CCT2, GPR68, ENY2, SCN1A,
QSOX2, MT3, BMP5, BRINP3, MYMK, SLC7A6OS, HCCAT5, OR10A7, GPR107, SLC38A8, PRMT7, STKLD1, ATP2A2, NBN, UBR2, ACIN1, SLC35E3, FRS2, NUP107, UBR5, GLT6D1, SCN9A, ACVR1, PPP1R26, CIBAR1,
FP6628, PRR20A, PRR20B, PRR20C, PRR20D, PRR20E, SCN7A, PRIMA1, PTPRR, CES5A, MIR5694, UGGT2, MT1L, MDM2, CCDC102A, POMT2, MED27, MIR3913-2, MIR3913-1, CNGB3, LOC727710, MIR5093, MT1X, NME7, TANK,
ANAPC7, PLA2G15, PIERCE1, ZNF23, MRPS2, PPP1R26-AS1, CCDC148, RACGAP1P1, PLEK2, NCAM1, GARNL3, LINC00311, OR6C74, CLEC18A, HCRTR2, DBX2, FCN2, CRISPLD2, OR1S1, OR1S2, OR9Q2, OR9Q1, TMEM208, LOC100129999, OTUB2,
CAND1, FHOD1, KCNT1, LGR5, LOC100507250, TMEM250, PLEKHH1, SLC9A5, MIR4479, PMPCA, INPP5E, TPD52, LOC646762, EDC4, COP1, NRN1L, TMEM117, RBSG2, GCG, CEP170, UBE2W, OR6C70, LHX3, CDH24, OR4C13,
OR4C12, PSKH1, NUTF2, RIPK2, TPH2, LINC01220, MSC, SLC26A8, PLCG2, ABTB2, LINC00942, GPN3, VPS29, FAM216A, ARPC3, FOS, KIFC3, BCAS3, EDF1, RXRA, REXO4, MRPS28, SMOC1, MMP14, TRAF2,
GRIN1, SLC16A3, RRM2B, CIPC, ITPK1, MAN1B1, MIR4292, DPP7, SPMIP11, LOC340113, FBXW5, MAN1B1-DT, VRTN, CCDC183-AS1, BATF, CPNE3, FENDRR, VAC14, RAP1B, SNORA70G, MT4, OR6C76, SEC16A, MAPK14, ZNF19,
KATNB1, KYAT1, TUBA1B, SNX20, LOC100288562, REXO1L2P, REXO1L1P, SPOUT1, ENDOG, CD59, LCN10, LOC100129617, PRKCH, CCDC183, TMEM141, SETX, CTRL, RBM23, REM2, LRP10, POLR3A, FBXL9P, RABL6, ATP6V0D2, THAP11,
ZDHHC1, AJM1, MAMDC4, PHPT1, OS9, VPS13B, PDS5B, SLC2A6, LOC388282, MRPL52, CENPT, CHST4, AREL1, HSD11B2, ABCD4, TPPP3, ZDHHC7, SERPINA9, ADCK1, CACFD1, ADAMTS13, CCL17, LOC100128593, DHX40, LCN6,
USP15, CHCHD1, EXOC3L1, PSMB10, RRAD, FIGN, LCN8, LCN15, TGFB3, PSMB11, CDH16, LCAT, SEC24C, OSGIN1, ITPK1-AS1, ZFPM2, CPNE8, TAT, LOC100132529, PSKH2, SCARNA3, SRPK1, OR6C2, ESP33, SKAP1,
FLJ39080, LINC00920, ANAPC2, TK2, TWF1, PIGH, LOC100272217, BEAN1, SPESP1, CIAO2B, CES3, CES2, PRDM12, NSMF, WDR86-AS1, NELL2, C8G, EXD3, SAPCD2, IQCH, LRRC26, TMEM210, MIR3621, NRARP, COQ9,
POLR2C, GORAB, DOK4, SNORA17A, TSPAN8, DKFZP434A062, LCN12, LINC02908, FUT7, ELMO3, E2F4, MIR328, C16orf78, NPDC1, MIR2052, UAP1L1, MATCAP1, NOL3, CEP112, LCNL1, CLIC3, PTGDS, ABCA2, PAXX, ENTPD2,
MIR5681A, MIR5681B, MNX1-AS1, SCN2B, MNX1, FAP, ENTR1, POFUT4, GDAP1, ZBTB10, IRAK4, PUS7L, AAGAB, PLEKHG4, WDR86, PSMB5, LOC100294145, BANP, NDUFV2, ALG10B, RUNX1T1, MIR4669, CKLF, CMTM1, CKLF-CMTM1,
CIAPIN1, CMTM2, C6, GALNT5, ENTPD8, MUC19, SPMIP8, FUBP3, SNHG7, SNORA17B, NOXA1, LY75, TOR4A, MLYCD, LYPD6, SLC12A4, SSNA1, CX3CL1, NELFB, CIMIP2A, SLC34A3, STPG3-AS1, TUBB4B, STPG3, SUPT3H,
CES4A, TSNAXIP1, DIPK1B, ADAMTS20, OR4C6, RMDN1, LINC01451, RANBP10, PRMT5-AS1, MED13L, AARS1, FOXF1, HSF4, KCTD19, EXOSC2, MIR4674, DCAF4L2, SLC2A13, ADGRG5, SLC37A4, DPEP3, ACVR1C, KRT12, KRT20, KRT10-AS1,
GLUD1P3, SLC7A13, PRMT5, BMS1P4, HYOU1, KRT10, GPSM1, MEAK7, LINC00938, LY75-CD302, VAC14-AS1, IQCH-AS1, ZFP90, PI15, CNOT2, FBXO31, LYPD6B, AGPAT2, CCL22, EGFL7, MIR126, FAM133DP, ERMN, AGAP5, NDOR1,
DDX28, SLC7A7, EYA1, DPEP2, HERC1, WWP2, CRYGN, FBXL8, ZNF423, CA3, CA2, LOC644277, LINC00917, CYTIP, ATP6V0D1, CAT, SLC4A10, MIR3907, TMEM203, RAB11A, KCNG4, MIR3656, C9orf163, SCAF11, TPRN,
PAX6-AS1, LOC100506675, LOC400548, RNF208, RNF224, CYSRT1, LOC100130547, TRAPPC4, WWP1, LOC100132078, DNAJB6, WDR31, FLVCR2, ESRP2, NOM1, FMNL2, TRADD, B3GNT9, RASAL2, LRRCC1, MIR4505, LRRC36, E2F5, REDIC1, RBIS,
MTSS2, MMP16, CA1, USB1, ARID2, CARD9, PNP, ZNF319, TBR1, GALNT16, BDKRB2, NCAPG2, CNBD1, MIR586, OR6C75, OR6C65, RCN1, PSMD14, GCA, ABCD2, ZNF503-AS2, IFIH1, TRHDE-AS1, SNAPC4, PDP2,
NUP93, IFT81, CA13, CENPQ, MIDEAS, HTR3B, TRAM1, NOTCH1, NCOA2, GPD2, TRIQK, RIMS2, TRIM64C, CBLN3, SLC12A3, LOC100507258, CETP, C2CD2L, ABCG4, KCNH7, KRR1, GLIPR1, OR6C3, MMUT, NR4A2,
TRIM49B, GFOD2, PHAF1, DNLZ, SCN4B, MAPKAP1, DUS2, ABHD4, SLC8A3, HINFP, SLC7A8, PKD1L2, LOC286190, VPS11, RPS6KL1, ESRRB, SPG21, ZFP37, RPS25, HERPUD1, ZNF503, SYNE3, DCAF4, MIR555, C16orf95,
DLG5-AS1, KCTD20, STAM2, FAABTP, NUB1, ANGEL1, TRHDE, H2AX, DPAGT1, THAP2, THTPA, AP1G2, ZFC3H1, CSMD3, FLJ46284, RAB21, LOC100505985, TRIM51G, BDKRB1, LOC400553, LINC01082, HTR5A-AS1, UBE3C, RALYL, LACTB2,
DEFB112, DEFB110, SRSF3, KRT28, ACD, ENKD1, PARD6A, C16orf86, GRHL2, MIR620, LOC100506458, USP3-AS1, FBXL22, STK38, SYNPO2L, C15orf61, RB1, DLG5, IL7, RNF183, OR6C6, ZFHX2, OR6C1, MIR4673, LOC100506476,
CARMIL2, JPH4, HMBS, ABCC11, PSME3IP1, USP10, NLRX1, XKR9, CCDC177, KRT23, WT1, GINS2
